Agenesis Of Corpus Callosum
Homo sapiens, Enrichr library GeDiPNet 2023

Set type: genes associated with a disease
Resource: http://gedipnet.bicnirrh.res.in/

Genes (217):
ARID1B, HCCS, PDHA1, FZD3, PTDSS1, FKTN, OTX2, ALX1, B9D1, DIS3L2, GDF1, PHGDH, B4GAT1, FLI1, CDON, COX7B, CEP135, NPHP1, CSF1R, KIF15, NARS2, KRAS, TMLHE, FGFR1, RAB3GAP1,
GTPBP2, FAT4, DISC1, DCX, KIF14, MKS1, NSD2, RAB3GAP2, SLC12A6, FIG4, EML1, BMP4, PIGN, EOMES, PAK3, ADNP, RECQL4, PIEZO2, VAC14, SOX2, BORCS5, POMGNT1, ZNF148, POLR3A, TUBA8,
ANKLE2, MBTPS2, SPECC1L, PHC1, GCSH, MFSD2A, CWF19L1, OFD1, SHANK3, GLDC, WNT3, TGIF1, NFIX, RERE, DDX59, SPG11, ATRX, B3GLCT, TRAPPC12, HESX1, CIT, GABRD, PTCH1, FGFR2, MRPS16,
POMGNT2, FLVCR2, FKRP, NCAPD3, AMT, COL4A1, PROKR2, TUBB3, SUFU, ALX3, RTTN, CPAP, ZSWIM6, CENPF, GLI2, SOX3, IGBP1, MCPH1, DLL1, EP300, LETM1, PYCR1, NODAL, RNU4ATAC, GPC4,
DYNC2I2, TUBB2B, CREBBP, ALX4, DCC, CRPPA, DYNC2I1, SLC25A1, SETD2, TAF13, BCL11A, HSPA9, PORCN, IFT80, RAD51, STIL, SLC25A19, EMX2, KIF7, FOXG1, CDK5RAP2, NDE1, RXYLT1, VAX1, ARNT2,
GLI3, MED12, L1CAM, CDK6, ZIC1, GPX4, EFNB1, POMT1, CEP41, AUTS2, DCHS1, FOXH1, PGAP1, ABAT, POMT2, LHX4, DISP1, TMLHE-AS1, COPB2, RSPO2, C12orf57, FRMD4A, SASS6, NDUFB11, ZBTB18,
SIX3, TMEM237, ASPM, SIX6, SIN3A, NFIA, DACT1, NTN1, WDR35, BUB1B, FANCI, TRAPPC14, ACTB, EPG5, MID1, PRDM16, KNL1, EHMT1, INPP5E, KIF4A, FGF8, CRIPTO, CEP152, PPP2R3C, NELFA,
FH, KCNAB2, SKI, ASXL1, TUBA1A, DAG1, DHCR24, KAT6B, GMPPB, ADAT3, DNAL4, CYP11A1, HYLS1, SMO, ZIC2, TICRR, ERCC6, POMK, DYNC2H1, HNRNPU, LARGE1, GAS1, CPT2, PRRX1, SHH,
AHI1, GPC3, CEP63, CDK5, PYCR2, CEP120, ARX, KIAA0753, WDR62, SALL1, PROP1, B3GALNT2, BCL11B, POU1F1, NKX2-1, RPGRIP1L, HIBCH
